Pathway: Globoid Cell Leukodystrophy
Species: Rattus norvegicus
Database: PathWhiz, Enrichment Map gene sets
Identifier: PW000202
Note: members projected from human orthologs

Genes (21):
Acer1, Acer3, Arsa, B4galt6, Cerk, Degs2, Enpp7, Galc, Gla, Glb1, Kdsr, Neu3, Plpp1, Sgms1, Sgpl1, Sgpp2, Sphk2, Sptlc1, Sptlc2, Ugcg, Ugt8
